# Herpes Simplex

Organism: Homo sapiens
Source: Harmonizome dataset HuGE Navigator Gene-Phenotype Associations
Set type: phenotype
Association: gene-phenotype associations by automated GWAS curation
Measurement: genetic association by text-mining

A viral infectious disease that results_in_formation_of lesions, located_in mouth, located_in face, located_in genitalia, or located_in hands, has_material_basis_in Human herpesvirus 1 or has_material_basis_in Human herpesvirus 2, which are transmitted_by direct contact with an active lesion or body fluid of an infected person. (Human Disease Ontology, DOID_8566)

Genes (14):
IL10, GRIN2A, GRIN2D, GRIN2C, TP53, HLA-B, COMT, KIR2DL2, GRIN2B, HLA-A, APOE, HLA-DRB1, HLA-C, GRIN1
